regulation of extracellular matrix constituent secretion (GO:0003330)
Homo sapiens, miEAA, GO Annotations indirect mature

microRNAs (2):
hsa-miR-103a-3p, hsa-miR-16-5p
